Organism: Canis lupus familiaris
Source: Gene Ontology annotations
Aspect: molecular function
Evidence codes: IEA electronic annotation

Genes annotated directly (1):
- STYX (serine/threonine/tyrosine interacting protein): enables, IEA

GO term: pseudophosphatase activity
Maintains the phosphorylation state of certain molecules by associating with them and preventing them from associating with active phosphatases, and thus inhibiting the enzyme activity without interacting with the enzyme. Often pertains to proteins belonging to dual-specificity phosphatase family but lacking critical active site residues.
Identifier: GO:0001691
Parent terms: is a phosphatase inhibitor activity
